Regulator: Coil (coilin)
Species: Mus musculus
Database: RegNetwork

Targets (6):
Atxn1, Cbs, Foxp3, Poli, Rnf2, Smn1
